Organism: Schizosaccharomyces pombe
Source: PomBase single-locus phenotype annotations

Genes whose perturbation gives this phenotype (3):
- eng2 (endo-1,3(4)-beta-glucanase): eng2delta (deletion, cell growth assay) PMID:26345368
- lsb1 (SH3 domain-containing protein): lsb1delta (deletion, cell growth assay) PMID:26345368
- myo1 (myosin I myo1): myo1-S361D (amino_acid_mutation, Not assayed or wild type, cell growth assay) PMID:26345368

Phenotype: normal vegetative cell population growth during phosphate starvation
A cell growth phenotype in which vegetative cell population growth is cell population growth is normal (i.e. indistinguishable from wild type) under conditions of phosphate starvation.
Identifier: FYPO:0004969
Synonyms: normal vegetative cell population growth during phosphate depletion; normal vegetative cell population growth during phosphate deprivation; normal vegetative cell population growth during phosphate limitation; normal vegetative cell population growth in response to phosphate starvation
Parent terms: is a normal vegetative cell population growth
